Gene list: Human papillomavirus type 68b E2 protein (gene: E2)
Species: Homo sapiens
Database: Enrichr library Virus-Host PPI P-HIPSTer 2020
Set type: human proteins that interact, or are predicted to interact, with a virus or viral protein
Resource: http://phipster.org/

Genes (111):
APP, ARHGEF11, ARHGEF4, ATM, B2M, BAG3, BOLL, BRCA1, BRD4, CD8A, CDK2, CELF4, CELF6, CSNK2A1, CTNNB1, CUTA, DAAM1, DIAPH1, DIDO1, DOT1L, DTX3, DYNLL1, EEF2, EFTUD2, EGFR,
EIF3G, ELAVL1, ENAH, EP300, ESR1, EVL, EZR, FASLG, FBXO11, FHL2, FMNL1, FN1, GRB2, GRSF1, GSK3B, HNRNPA0, HNRNPA1, HNRNPA2B1, HNRNPA3, HNRNPL, HNRNPM, HNRNPR, HSP90AA1, HSPA5, LARP7,
LILRB2, LRRK2, MEX3C, MSN, NOL8, NPM1, NUCLEOLIN, PABPC1, PABPC4L, PCNA, PDE4D, PFAS, PTBP1, PTBP2, PTBP3, RB1, RBL1, RBL2, RBM10, RBM25, RBM4, RBM45, RBM8A, RBMXL3, RBMY1E,
RCAN1, RPL24, SAFB, SBDS, SFN, SHTN1, SNRPB2, SPINK6, SRC, SRPK2, SRSF1, SRSF12, SRSF2, SRSF9, STAT1, STAT3, SUMO2, SUPT5H, SYNCRIP, SYVN1, TIAL1, TP53, TRAF6, TRIM28, U2AF2,
VARS1, VCAM1, WASF1, YLPM1, YWHAB, YWHAE, YWHAG, YWHAH, YWHAQ, YWHAZ, YY1
